# protein-RNA sequence-specific adaptor activity

Organism: Gallus gallus
Source: Gene Ontology annotations
Aspect: molecular function
Evidence codes: IBA biological aspect of ancestor; IEA electronic annotation

A protein adaptor activity characterized by the capacity to selectively recognize and interact with RNA molecules in a sequence-specific manner. Entities possessing this activity typically exhibit discerning binding preferences for specific nucleotide sequences within RNA molecules, enabling the identification and engagement of distinct RNA motifs or structural elements. This function is integral to various biological processes, including RNA processing, transport, and regulatory mechanisms, contributing to the specificity and precision of cellular RNA-related activities.

Genes annotated directly (4):
- RC3H1 (ring finger and CCCH-type domains 1): enables, IEA
- RC3H2 (ring finger and CCCH-type domains 2): enables, IEA
- SRSF3 (serine and arginine rich splicing factor 3): enables, IEA
- ZFP36L2 (ZFP36 like 2 zinc finger CCCH-type): enables, IBA

Identifier: GO:0160134
Parent terms: is a protein-RNA adaptor activity
